# Neurofascin interactions

Organism: Rattus norvegicus
Source: Reactome, Enrichment Map gene sets
Note: members projected from human orthologs

Genes (3):
- Ank1 (ankyrin 1)
- Nfasc (neurofascin)
- Sdcbp (syndecan binding protein)

Identifier: R-RNO-447043.1
